CHEK2 human kinase ARCHS4 coexpression
Homo sapiens, Enrichr library ARCHS4 Kinases Coexp

Set type: genes whose expression correlates most with the named gene across public RNA-seq samples
Resource: http://amp.pharm.mssm.edu/archs4

Genes (299):
AASS, ABHD12B, ABRAXAS1, AC016712.1, AC110926.4, ACOXL, AFG2A, ALDH7A1, ANAPC15, AP1S3, AP4S1, APELA, APEX1, ARHGEF39, ATAD5, ATIC, AUNIP, AURKB, BARD1, BCCIP, BIRC5, BRCA1, BRIX1, BUB1, BUB1B,
BUB3, C13orf42, C17orf75, C1orf167, C2orf92, C4orf36, CAAP1, CCDC138, CCDC150, CCNB1, CCT2, CDC123, CDC6, CDCA2, CDCA3, CDCA7, CDCA7L, CDKN3, CEBPZ, CENPH, CENPK, CENPN, CENPQ, CENPU, CHAF1B,
CHEK1, CIP2A, CKS1B, CKS2, CLSPN, CMC2, CNMD, COA1, CRIPTO, CRIPTO3, CSE1L, DCAF13, DDIAS, DEPDC1B, DFFA, DHODH, DLGAP5, DMC1, DNTTIP2, DPPA4, DPY30, ECT2, EEF1E1, EFCAB11, EIF4E,
ERCC6L, ERVMER34-1, ESCO2, EXOSC3, EXOSC7, EXOSC8, EXOSC9, FAM221A, FANCI, FOXI3, G2E3, G3BP1, GEMIN2, GEMIN6, GGCT, GINS1, GINS2, GJC1, GLB1L3, GMNN, GMPS, GTSE1, H2AZ1, HAT1, HAUS1,
HAUS8, HCAR1, HDAC2, HELLS, HHLA1, HIBCH, HJURP, HMGB1, HMGB2, HMGB3, HSP90AB1, HSP90AB2P, HSPD1, ILF2, KIF11, KIF14, KIF15, KIF18A, KIF22, KIF23, KNOP1, L1TD1, LCTL, LDHB, LSM12,
LSM3, LSM5, LYRM4, MAD2L1, MAGOHB, MCM10, MCM3, MCM8, MELK, METTL2A, METTL2B, MIS18A, MIS18BP1, MMS22L, MND1, MORF4L1, MORN3, MRPL3, MRPL39, MRPL42, MRPL57, MRPS15, MRPS17, MRPS17P1, MRPS23,
MSH2, MTBP, NAE1, NASP, NCAPG, NCAPH, NDC80, NHP2, NIFK, NOP58, NPFFR1, NPM1, NR6A1, NUDT15, NUP35, NUP37, NUP43, NUSAP1, OIP5, ORC1, P2RX5-TAX1BP3, PAAF1, PAICS, PAK1IP1, PCLAF,
PDCD6IPP2, PDE4C, PHC1, PIF1, PIMREG, PKD1L2, PLK1, POLA2, POLR2F, POLR3G, POLR3K, PPAT, PRDM14, PRDX3, PRIM1, PRIM2, PRR19, PSMA2, PSMA3, PSMA4, PSMB2, PSMB5, PSMB6, QTRT2, RAD51AP1,
RAD51C, RAD54B, RAN, RFC2, RFC3, RFC4, RFC5, RNASEH2A, RP11-240B13.2, RP11-286N22.8, RP11-307A17.2, RP11-345J4.5, RP11-480I12.9, RP5-1000K24.2, RPA3, RPL15, RPL39L, RRP15, RUVBL1, SALL4, SEH1L, SGO1, SGO2, SINHCAF, SKA1,
SKA3, SLC7A3, SMC3, SNRNP40, SNRPA1, SNRPC, SNRPD1, SNRPD2, SNRPD3, SNRPF, SNRPG, SPC24, SPC25, SRSF10, SRSF3, SRSF7, SSB, SSBP1, SUMO1, SUMO2, SWSAP1, TAF9, TATDN1, TERF1, THYN1,
TIMCC, TIPIN, TMEM170A, TMEM213, TMX1, TOMM5, TRAIP, TRIML2, TSLIG3C, TSPAN10, TTK, UBE2N, UBE2T, UMPS, UNG, USP44, VASH2, VRK1, VRTN, VSIG10, WDHD1, WDR12, XPNPEP3, XRCC2, XRCC5,
XRCC6, ZBTB8A, ZBTB8B, ZFP42, ZGRF1, ZNF121, ZNF486, ZNF665, ZNF681, ZNF714, ZNF716, ZNF724, ZNF726, ZNF738, ZNF766, ZNF788P, ZNF8, ZNF814, ZNF850, ZNF90, ZNF99, ZWILCH, ZWINT, ZYG11A
